# mmu-miR-322-5p (part 1 of 2)

Organism: Mus musculus
Source: DIANA-TarBase v9

Targets supported by HITS-CLIP (5057):
Baz1a, Dync2i2, Nsmaf, Tmem87a, Hdac9, 2510009E07Rik, Sbno1, Rasa3, Ganc, Bcl6, Marchf8, Ppard, Adam19, Rev1, F11, Ints4, Plagl2, Thap11, Ogfod3, Hoxc13, Hlcs, Ado, Lrrc32, Mapre3, Harbi1,
Erlin1, Ppl, Manea, Ptrh2, Decr2, Atmin, H2aj, Zfta, Cd180, Csnk1g1, Adora2b, Tmprss6, Naip2, Timm17b, Lrp12, Slc25a16, Mylpf, Fbxl5, Slc24a3, Nr1h4, Tnnc1, Ptpn3, Synj1, Arhgap32, Rgma,
Fgf11, Pxmp2, Tango2, Utp25, Mup10, Tspan14, Cpn2, Mycbp, Rhd, Pcdhga4, Mib1, Setdb1, Ccdc127, Alkbh4, Inafm2, Hnrnph3, Lilrb4b, Babam2, Sema4a, Slc36a4, Tbc1d16, Naa25, Sirt5, Ppif, Rasal2,
Mef2c, Zfp358, Klc2, Ythdf2, Tbc1d10b, Hook1, Nme6, Fam241a, Elavl1, Hoxc5, Timm44, Phactr4, Itsn1, Cpne3, Ccny, Impdh1, Jcad, Pde4d, Hoxa4, Lcp2, Ift88, Tet3, Abcb8, Nadsyn1, Rcor3,
Chfr, Bbs10, Myo10, Wdr37, Cant1, Arid4a, Wdr59, Sh3bp5l, Gramd4, Ide, Rilpl1, Fam199x, Nfat5, Vps33b, Psd3, Mgll, Slc27a5, Phaf1, Clcn4, Myct1, Peli1, Ip6k2, Gm42715, Ugt2b1, Stxbp2,
Spata2, Diaph3, Nprl2, Kpna1, Mlst8, Dock11, Rasl10b, Zfhx2, Hace1, Fdxr, Septin8, Brf1, Fastk, Mtarc1, Pbrm1, Sspn, Kctd12, Tbx5, Eea1, Rhobtb1, Plaa, Septin2, Ghdc, Qki, Rab11fip1,
Rmnd5a, Tmod1, Sanbr, Tpcn2, Naa15, Cnksr3, Clec4a1, Bloc1s6, Msantd3, Gm64043, Zfp326, Ryr1, Gga2, Foxj2, Galnt11, Tlcd4, Cep55, Gmcl1, Ehd3, Hnrnpr, Mrps18b, Mex3b, Pde5a, Dram2, Megf10,
Marchf2, Gata4, Unc119b, Kalrn, Hspb7, Tmem131, Slc4a4, Cox15, Sh3rf2, Tshz1, Nod1, Oxsr1, Mtus1, Ugt1a5, Lrrc57, Sft2d1rt, Asb7, Ahcyl2, Ankrd46, Fech, Ipo4, Pitpnm2, Zfp865, Socs7, Inpp4b,
Fitm1, Polh, Cep170, Iqsec1, Ddi2, Sema4c, Ttll7, Tnnt3, P2ry10b, 4921524J17Rik, Usp12, Ninj1, Hdhd3, Gss, Reep4, Tob1, Haus4, Znfx1, Ap3s2, Noc4l, Cadm1, Prmt7, Upp2, Dcaf17, Itch,
Itprid2, Mccc1, Nol9, Map7, Irgq, Sh2d4b, Fbxl14, Fam98a, Rybp, Agxt, Cln5, Tmc7, Clpb, Pggt1b, Rfx3, Bag2, Slc26a6, Vash2, Btbd3, Fig4, Vdr, Brd10, Gm20547, Pln, Bkgd,
Zer1, Miga2, Mthfr, Cdc42ep2, Flad1, Ugt2b5, Frmd4b, Klc4, Lancl2, Ccdc88a, Dnmbp, Maf, Acsm1, 2510039O18Rik, Cab39, Stxbp3, Pcca, Ggact, Rdh14, Pde4a, Lamc2, Amer1, Ablim3, Helz2, Zfp592,
Srxn1, Ift80, Cmtm6, Gpr108, Pdcd10, Zfx, Blcap, Zfp334, Apbb2, Gpcpd1, Sertad2, Fbxo7, Ska2, Faxc, Hus1, Sgcb, Pbld2, Ginm1, Met, Cdh13, Myom1, Chid1, S100pbp, Rffl, Thoc5,
Noa1, Brpf1, Tlcd2, Exoc3, Eif5a2, Fgfrl1, Mrpl37, Bbs7, Msantd4, Arhgap11a, Pex6, Sart1, Luzp1, Kctd13, Abhd5, Dnajc30, Mbd5, Xrn1, Ca5a, Pld2, Txndc16, Prdm2, Clec2d, Dglucy, Slc39a9,
Rab22a, Alpk3, Hyal2, Apoc3, Arhgap31, Kcnab2, Tbc1d8, Mff, Tnni3, Capn7, Tpd52, Dip2c, Appbp2, Asb2, Edrf1, Zfp618, Mtss2, Arhgap12, Slc5a3, Pcdhgb2, Egr3, Slc27a2, Stap1, Nrarp, Rnf41,
Hey1, Ddc, C1qb, Kif5c, Tulp4, Kpna3, Map6, Fbxo30, Bcl2l1, Tex10, Atg14, Trp53inp2, Fgd2, Med22, Mbd1, Arhgap23, Gpkow, Zfp282, Abcb7, Vegfa, Myo18a, Ttc33, Ccn4, Utp15, Prrc1,
Plscr2, Tssc4, Ralgps1, Brwd1, Zfp787, Def8, Mapk7, Cstf1, Nacc2, Vamp4, Fam174b, Zbtb9, Zbtb20, Dapk1, Pdhb, Tada1, Ulk1, Cuedc1, Larp1b, Tirap, Snx27, Pgap4, Wdfy4, Ndfip1, Abcc9,
Taf5, Cdk8, Chdh, Adamts3, Ogfrl1, Zim1, Pex14, Adora1, Klf7, Gas2l3, Wars2, Clint1, Yod1, Kif13b, Ddx39a, Sema7a, Cops7b, Phlpp2, Tfrc, Gtf2h3, Scn5a, Itpr2, Prdm4, Adrb2, Gpr63,
Eed, Eci1, Uhmk1, Hikeshi, Scara5, Marveld2, Plxna2, Ank1, Ddx10, Susd6, Fnbp1l, Sgk1, Hsd17b11, Sgms2, Tmem68, Ficd, Plekha1, Fam117a, Bud13, Bahd1, Rnaseh2b, Golgb1, Creld1, Asxl1, Spire1,
Cgn, Bcam, Cyp4f15, Fhod3, Ptges2, Rab11fip3, Nfxl1, Asb8, Yaf2, Pdss2, Nceh1, Dgkq, Cyp27a1, Abhd15, Slc10a1, Zfp408, Cep295, Fbxl17, Tars3, Pak6, Ing4, Sik3, Tafazzin, Coq10a, Nqo2,
Ston2, Rsbn1l, Nckap1l, Ccdc47, C1rl, Eif2b3, Ptprm, Chic2, Mob4, Klhl5, Abcc8, Cmtr1, Slc16a7, Gm49368, Trim37, Hhatl, Tm6sf2, Cdk6, Cul9, Ica1, Slc71a2, Oxnad1, Mdfic, B3glct, Wbp1,
Wiz, Tfdp2, Smoc1, Ubxn7, Mrrf, Map3k2, Tbck, Cyp2c68, Uckl1, Spen, Gnmt, Nop9, Pcdhga1, Lyst, Fam174a, Gldc, Pofut4, Shld1, Ube2f, Rrp1b, Cpeb4, Hsd3b3, Gm28635, Ptpro, Vtn,
Gys2, Rhbdf2, Thtpa, Rapgef5, Mrps24, Nudt2, Sgca, Rfx7, Zc3h6, Ttc23, Cerk, Mfsd11, Hapstr1, Cobl, Ifi203, Speg, Atp1b1, Ppargc1a, Rhou, Epdr1, Sypl1, Ranbp6, Gnptab, Kctd12b, Arpc5l,
Tusc2, Spsb2, Desi2, Ube2a, Hbb-bt, Ppp1r21, Narf, C9orf72, 6820408C15Rik, Cdk13, Tacc1, Acbd3, Slc12a6, Strn3, Plcxd2, Rmdn1, Reps1, Ap1ar, Fam117b, Mup12, Gtpbp2, Zfyve26, Ambp, Polq, Pomgnt1,
Hsf2bp, Mtmr6, Rngtt, Abca6, Cd2bp2, Gda, Ctdspl2, Dcaf6, Smg7, Noct, Ubr1, Svil, Macf1, Igdcc4, Csf1r, Zbtb37, Pi4ka, Bltp1, Supv3l1, Virma, Rassf3, Vldlr, Dusp22, Zfp462, Scarf1,
Zfp511, Pzp2, Mettl26, Igfals, Stam2, Taco1, Noazfp, Exoc8, Sgcd, Raph1, Agtpbp1, Ube2o, Klf5, Chd9, Fam171a2, Tmcc3, Garem1, Anks1, Sipa1l3, Spty2d1, Pid1, Fam89b, Arid1a, Dck, Zfp367,
Appl1, Olfm1, Cep164, Jph2, Elac1, Hrg, Gmps, Cyp2d26, Myo9a, Ttc39c, Picalm, Tmem11, Atp2c1, Sdad1, Abcd4, Suco, C4bp, Enpp5, Patz1, Obi1, Apobec1, Polr1a, Pdilt, Sema4g, Pabpn1,
Slc6a8, Rexo1, Pign, Chmp7, Dgcr2, Slc30a7, Trnt1, Sdhaf2, Arfgef1, Gtf2a1, Tmem9b, Lrrc8a, Preb, Zfp180, Slc30a1, F13b, 2700049A03Rik, Tsg101, Nuak2, Aste1, Proser1, Fam43a, Raver1, Cep104, Cflar,
Riox1, Zfp189, Mrtfa, Atp9b, Trib1, Klhl20, Plpbp, Sgk3, Adprm, Tet2, Zdhhc12, Erc1, Bcas3, Shcbp1, Atxn1, Ppp1r16a, Tenm4, Pwwp2b, Myod1, Polr1b, Ypel5, Lrrcc1, Slc5a5, Arhgef9, Nkrf,
Gys1, Lmbr1l, Zfp958, Atf7, Ccdc69, Pcdhga7, Ccdc28a, Ipo8, A1cf, Mier1, S1pr1, Rbsn, Fndc3a, Adamts5, Plk3, Atxn7, H2-Aa, Myo1b, Wdfy3, Tgfb1, Cables2, Tiprl, 9930111J21Rik2, Rasa2, Eif4e2,
Oga, Arid3b, Pccb, Herc1, Aqp1, Dnajb14, Edem3, Elovl3, Foxk1, Slc20a2, Mtr, Snx16, Sptlc2, Klhl2, Slc33a1, Cog7, Gm57857, Dennd2b, Shoc2, Exoc2, Dnaaf5, Ifrd2, Chst15, Bche, Gramd1b,
Zfand5, Jade2, Becn1, Fmo5, Pnp, Paqr4, Il2rg, Trmt1l, Gon4l, Ncoa7, Nlrx1, Tln2, Dennd4b, Ckm, Rusc2, Avpr1a, Hoxc9, Aqp11, Tspan12, Polg, Tmem170b, Hhat, Tmem205, Aagab, Mycbp2,
Fbxo33, Bmi1, Pik3r3, Tmem8b, Tap1, Cep85l, Skil, 2900026A02Rik, Cacnb1, Ino80d, Mbp, Eme2, Scfd1, Rab11b, Art1, Pdk1, Wdr81, Pdlim3, Slmap, Pepd, Pard3, Casq2, Tmem183a, Aqp8, Wdr83,
Paqr9, Zfc3h1, Ahi1, Mfap3, Ttc19, Ifit1, Map3k4, Map2k7, Alkbh1, Casd1, Mterf3, Gulo, Gm44502, Ppip5k2, Smim8, Trim39, Mpp1, Leng8, Ms4a7, Stat4, Eng, Nrros, Btrc, Cyp2a12, Rnf169,
L3hypdh, Uba7, Mlxip, Efna1, Heatr6, Nudt1, C6, Nup58, Msantd2, Tgfb2, Aqp9, Tie1, Trim2, Rpgrip1l, Zbtb1, Klhl28, Slc6a9, Clcn3, Asph, Tom1l2, Arl6ip6, Slc31a1, Rbm14, Zyg11a, Zdhhc18,
Kdm5b, Cd320, Nifk, Arl14ep, Fuca1, Mideas, Phyhd1, Bptf, Zfp574, Ptpn14, Pstpip2, Dcp2, Ipmk, Eif4e, Nkap, Hsd17b7, Msl2, Slc40a1, Shisa4, Pdcl, Tyw2, Acadsb, Lims2, Tns1, Tec,
Ryr3, Armcx4, Serpinb9, Pold3, Cstf2t, Ppp1r2, A930033H14Rik, Abcb11, Mtss1, Atg5, Zfp516, Ikbkb, Trem2, Mtarc2, Atosa, Dynlt2b, Fam76a, Cd72, Mup18, Rcbtb2, Ppig, Ppm1k, Camk2a, Trex1, Bcl2l2,
Slc10a7, Atad3a, Macroh2a1, Slc35b1, Eif4g3, Rhbdd2, Sft2d2, H2az2, Pigq, Rspry1, Dmtf1, Celf2, Gpr107, Slco2a1, Asxl2, Hadhb, Tanc2, Pfkfb1, Fkbp11, Clcn5, Ctc1, Asb15, Zfp770, Smad2, Pdpk1,
Stx6, Smim30, Arl5a, Cplx2, Nktr, Prkdc, Vangl1, Tmem248, Cyp2d10, Sphk2, Pex11a, Bag3, Rragd, Rab27b, Il1r1, R3hdml, Zbtb22, Chchd4, Cers6, Dhx34, Foxk2, Foxn3, Unc45b, Ophn1, Tbc1d1,
Zc2hc1a, Rnf31, Tkfc, Usp34, Plekha2, Srpk2, Nin, Bpnt2, Fads6, Paxbp1, Armh3, Zkscan3, Pcsk7, Srcap, Gata6, Flt1, Smad5, Rassf8, Amacr, Zdhhc6, Mllt6, Larp4, Chic1, Usp36, Irf2bp2,
Rapgef6, Kdm4c, Vps35l, Zfp746, Hebp1, Slco4a1, Sez6l2, Pcf11, Urgcp, Slain2, Sh3bgr, Minpp1, Trmt10a, Cfhr2, Map9, Trappc10, Pmepa1, Noc3l, Dgat2, Smarcal1, Ankrd52, Slc66a2, Rabggta, Rnf34, Gucd1,
Prdm15, Tgfa, Stoml1, Klhl18, Dhx30, Vps4b, BC004004, Slc35e2, Fnbp4, Gga3, Gpr157, Aimp1, Thbd, Mup20, Pkd1, Pfas, Fzd6, Tonsl, Lmbr1, Sim2, Slc22a5, Gprin3, Fry, Ndufaf4, Popdc3,
Tent4a, Akna, Zfp236, Prune2, Ndfip2, Tmem209, Pgcka1, Myh11, Sco1, Ca14, Ociad2, Sike1, Klhl9, Atg16l1, Mcm3ap, Ralgapa1, Cpq, Prep, Usp9x, Ces2g, S100a16, Herpud2, Phka1, Clns1a, Kcnd2,
Tom1l1, Kif2a, Srek1, Nos3, Naprt, Dclk1, Rhebl1, Ccdc141, Dennd1b, Ints5, Wdr36, Med21, Trim34a, Znrf1, Zfp280d, Nol4l, Mmut, Ostm1, Myh14, Slc41a1, Gdf15, Prkra, Itsn2, Pcmtd2, Ppp2r3a,
Rad17, Polk, Ezr, Cstf3, Ferry3, Map1a, Rxylt1, Tmco1, Zfp229, Txndc11, Mup5, Ptgs2, Tnip3, Fkbp15, Nr1d2, Arhgap6, Zdhhc21, Nus1, Adra2a, Stag1, Uba5, Coro6, Zbtb14, Kdm7a, Map4k3,
Arhgef12, Rnft1, Med10, Secisbp2, Pde4dip, Abhd3, Vcpip1, Kifc3, Zdhhc9, Zbtb34, Arhgef11, AU040320, Slco2b1, Nars2, Btbd7, Trim72, Uox, Plaat3, Sec23ip, Pik3cg, Ybx2, Tfe3, Sacs, Ppp3ca, Ccpg1,
Arhgef37, Washc3, Prmt9, Mllt11, Ctnnal1, Slfn2, Ehbp1, Drp2, Mfsd2a, Npat, Islr, Acsm5, Itprip, Usp46, Pcnx4, Lonp2, Gfm1, Zbtb47, Ankrd26, Mcat, Dido1, Tmx4, Tigar, Osbpl3, Cyp3a11,
Usp38, Slc19a2, Lcp1, Zfp119a, Cyth4, Tlr4, Ercc6, Hrc, Cept1, Plekha7, Slc72a1, Baiap2l1, Plekhm1, Hmgxb3, Ccdc117, Pafah1b2, Ddx20, Naa30, Ctif, Camsap2, Med25, Hacd3, Smyd5, Neo1, Yy1,
Mtx3, Clec4n, Pip4p2, Camta1, Phf20l1, Aadac, Vopp1, Lyrm7, Magi2, Wipf2, Maml2, Dcun1d5, Hdac4, Zfp644, 5031439G07Rik, Eefsec, Polr3a, Tmem18, Kif3a, Zfp395, Gpatch2l, Hgf, Syne1, Rmdn3, Polr3f,
Eif2b1, Chmp1b2, Igf1r, Cnot10, Rnpep, Gm44503, Hck, Dysf, Bbc3, Kif1b, Cpeb1, Mybpc3, Rtf1, Tmem214, Zkscan17, Itpripl2, Mb21d2, Sptssa, Klhl15, Ppp1r13l, Klhl23, Ppp2r5e, Khnyn, Stac2, Nedd1,
Egfr, Ints6, Gpr155, Med30, Fgd5, Pparg, Eif2b2, Ryr2, Arc, Scoc, Zfp1, Arhgef26, Trmt61a, Kmt2d, Efhd2, Sod2, Vezf1, Socs4, Smarcd3, Ints15, Hivep1, Penk, Lyn, Rps6kc1, Hmces,
Gsap, Cdh5, Nek7, Iffo2, Ino80, Plau, Leap2, Zzef1, Itih1, Spry4, Oxa1l, Adcy7, Tmem243, Arv1, Smurf1, Fam222b, Zeb2, 1600012H06Rik, Crbn, Ubl3, Utrn, Hypk, Pik3ip1, Frmpd1, Adamts12,
B4galt5, Rnf38, Gopc, H1f4, Spacdr, Ttll11, Mob3a, Fbxo8, Cit, Ndufaf6, Traf6, Ccl6, Zzz3, Far1, Polr2l, Paqr7, Arhgap5, Stk4, Nfu1, Atp2b4, Eps15, Mms19, Sec24a, Zfp638, Rnasel,
Hes6, Otud6b, Kras, Gatad2b, Bambi, Hc, Nfil3, Tep1, Ammecr1l, Hars2, Sos2, Naxd, Adam17, Pgls, Tacc2, Acsl4, Dmxl1, Dnase2a, Fem1b, Pcp4l1, Gdap2, Trak2, Ca9, Fbp1, Fem1c,
Plscr1, Tob2, Pdik1l, Atad5, Slc23a2, Casc3, Man1c1, Tpst2, Polb, Mrps2, Elmod2, Ipo13, Samd8, Zbtb7a, Fzd8, Cramp1, E2f8, Cacna2d1, Zfp335, Tesk1, Ndc1, Nup155, Mindy1, Ldhd, Map2k5,
Pfkfb3, Sema4b, Tomm70a, Capn15, Scarb2, Clspn, Pgm5, Mon1a, Usp2, Smad7, Gmip, Rbm24, Zscan22, Purb, Gtf2h4, Sec16b, Fyco1, Ngef, Bach1, Adam4, Med20, Pigk, Lrfn3, Bcl7a, Zfp46,
Cibar1, Stim1, Trrap, Atp6v0e, Echdc3, Cep85, Pgm2l1, Cdc42ep5, Cd93, Setd1b, Rad54l2, Nicn1, Rif1, Phtf1, Rdh16, Btaf1, Six4, Shb, Gpatch2, Card10, Cep20, Plekhg6, Ung, Mrpl3, Usp10,
Fam25a, Aldh1l1, Maff, Trim8, Ube3c, Mob1b, Lfng, Zc3h7a, Serpina10, Bsdc1, Ilkap, Mafb, Aldh3a2, Spns2, Cyp2b10, Lpcat2, Tifab, Fdx1, Snx11, Slc6a17, Coq8a, Efnb1, Gm49396, Rbm27, Cybb,
Lmbrd2, Tmtc3, Lrp10, Lrch1, Abca5, Zdhhc8, Mocs2, Runx2, Abtb3, Dock8, Orc3, Agfg1, Brwd3, Slc29a3, Tmem263, Stap2, Cds2, Coq10b, Il6ra, Snx30, H1f3, Spg7, Mtcl1, Rras2, Tbc1d2b,
Crem, Hjv, Clptm1, Fam124a, Cpb2, Zfp608, Mtmr14, Thoc1, Ubash3b, Adamts4, Tpra1, Hmbox1, Cdk5r1, Lemd3, C1qtnf3, Luc7l3, Tmem131l, Gls2, C5ar1, Kifap3, H4c8, Fbxl20, Pcdhga10, Abtb2, Ptprd,
Kremen1, Mmgt2, Trp53bp1, Stk16, Wapl, Elovl2, Wdr75, Habp4, Kansl3, Rab3gap1, Sppl2a, Nbn, Phrf1, Tmem63b, Afg1l, Mtmr12, R3hcc1l, Il34, Sesn3, Adra1d, Hoxa9, Dot1l, Tlcd1, Sptbn2, Dcbld2,
Serping1, Pcdhgb6, Fbxo28, Prdm5, Ubr2, Arhgef6, Idua, Mid2, Ccdc71l, Rab43, Flrt2, Slc16a1, Snai3, Klhl26, Slc25a44, Pabir2, Rai1, Ddx54, Hipk3, Usp32, Neurl1a, Mxd4, Hsf1, Cand2, Stx17,
Fancb, Adamtsl3, Cyyr1, H2-Ab1, Ascc3, Mfn1, Utp14b, Nf1, Akap7, Lrrc47, Efna4, Rptor, Hif1an, Irf4, Rab21, Fgf16, Cdc7, Mvb12b, Cdk19, Erbb4, Lsm14b, Gtf3c3, Coq5, Camta2, Tbc1d25,
Osbpl8, Nek4, Cul5, Knop1, Tm4sf4, Gng10, Lactb2, Pcdh17, Id2, Mocos, Mov10l1, Adnp, Arhgef10, Dcp1a, Polr3d, Rc3h2, Uvrag, Vrk2, Atoh8, Nlk, Fam135a, Ap5z1, Taf8, Snx13, Gabpb1,
Cyp3a13, Aldh1b1, Pcgf3, Nsun3, Usp18, Esrra, Slc26a1, 1700066M21Rik, Socs3, Mrps22, Ppp3cb, Chml, Bhlhe40, Mtor, Tmem135, Skap2, Cyp4f13, Rpp30, Thada, Phc1, Zfp213, Atxn3, Cert1, Aak1, Etnppl,
Pwwp3a, Rnf24, Plxna4, Cyp2e1, Tbx20, Fga, Diaph2, Kansl1, Ago3, Arel1, Lrrk2, Tlr13, Afg3l1, Rlf, Laptm5, Nr2c2, Sepsecs, Rbm26, Sptlc1, Saa2, Mecp2, Eya4, Taf7, Trim55, Cpeb3,
Rfx1, Rassf2, Cpne8, E2f6, Erp29, Plscr4, Atr, Usp20, Pcdhga12, Nubpl, Sox9, Cyp3a25, Sned1, Fkrp, Gmeb2, Gm49804, Ppa2, Neurl4, Ahr, Pcdhb22, Letmd1, Acsl5, Zfp319, Pde2a, Amt,
Anks3, Stard8, Mybl1, Ireb2, Zfp871, Nhlrc3, Fgf1, Cpd, Cry2, Siral2, Dhx32, Ptbp3, Fign, Gstt3, Mrpl33, Tnrc6c, Epc1, Ncoa3, Gpr85, Pdgfb, Ttc28, Tmem143, Srrm4, Gclm, Foxred1,
Znrf3, Plag1, Adgra3, Yipf6, Gas6, Prpf4, Abca3, Gjc2, Slc16a2, Rgs5, Aldh3b1, Mier2, Sec16a, Lmo7, Per2, Abhd18, Arl5b, Rint1, Strip2, Acsl3, Necap1, Pde4b, Atl2, Aldh4a1, Heatr5b,
Vcf1, Tmem126a, Wdr3, Nbl1, Coq3, Clip1, Gstm4, Nhsl3, Btbd8, Dsp, Dpyd, Pmm2, Mia3, Sds, Cdc42se2, Nek3, Slc10a5, Slc17a9, Cdk12, Nfatc2ip, Sgms1, Prpf31, Nipa2, Map2k4, Snx33,
Sfrp2, Prkaa1, Serpina3n, Dop1a, Mtmr10, Etv3, Gtf2b, Ecpas, Coro7, Mroh1, Peli2, Kpna4, Pwwp3b, Arrdc3, Senp6, Gprc5c, Eif2ak4, Atxn1l, Shroom4, Cyp2d9, Entrep1, Smarca2, Akap6, Wwc2, Flvcr2,
Rbm41, Mamstr, Klhdc10, Gcn1, Apob, Myh1, Usp13, Add3, Irs2, Sdr39u1, Rcor1, Pelp1, Slc15a5, Safb2, Frem2, Slc18b1, Pcdhga6, Tstd2, C1qc, Gm20605, Zfyve9, Slc49a3, Lcor, Ptpn21, Slc4a7,
Wdr35, Smg8, Sh3kbp1, Elovl6, Gapt, Ackr3, Zfp687, Gtf3c4, Acvr2b, Gm57852, Strada, Stam, Med1, Impa1, Orc2, Nfya, Senp2, Cdk9, Timm10b, Amn1, Mtdh, Ccnd2, Rps6kb1, Plekhf2, Ank2,
Abcg2, Fastkd5, Bcl3, Tmem150a, Ces1b, Nomo1, Zw10, Gpr3, Glcci1, Uri1, Lpar5, Acvr2a, Cfp, E2f3, Mzt1, Glb1l, Fkbp3, Zscan26, Tbc1d9b, Cpsf6, Syvn1, Zfp24, Zbtb10, Plod2, Rprd1b,
Pikfyve, Agl, Tcaf1, U2surp, Zfp280b, Lrrc10, Rcl1, Trim41, Hook3, Cd36, Slc7a1, Aasdh, Adcy5, Gstcd, Rimoc1, Rnf111, Ankrd28, Kmt2c, Pon2, Gigyf1, Nr0b2, Xdh, Mapk1ip1l, Camk1d, Fnip2,
Tshz3, Prr12, Atp7a, Tmem161b, Ap5m1, Aida, Clk1, Zranb1, Sar1b, Pdzd8, Apeh, Cop1, Scyl2, Stau2, Ttc17, Cyp4b1, Sorl1, Dym, Ca12, Fcgr1, Entpd7, Prtg, Prpf39, Pdgfa, Egfl7,
Echs1, Dnaaf9, Nat8f2, Rps19bp1, Nhlrc2, Afap1, Gjb1, Ldah, Sema3d, Pecam1, Dse, Zcchc2, Pcdhgc5, Fst, Mga, Golga7, Cep162, Arhgef19, Coq6, Dusp10, Mup21, Csrnp2, Grtp1, Cyp2c54, Itgb3,
Chmp6, Jmjd1c, Hcfc2, Kmt2e, Bmpr2, Hgfac, B4galnt1, Siglec1, Ccnc, Mindy2, Igsf9b, Atf6, Kdm3a, Slc17a7, Ankhd1, Wdr11, Pcdhgb8, Ulbp1, BC031181, Cep43, Dcaf12, Otud4, Opa1, Pxk, Rnf217,
Tnrc6b, Slc2a2, Ndst2, Caskin2, Adprhl1, Rhpn2, Zc3hc1, Ankrd13c, Tomm6, Nqo1, Pkia, Ptger4, Zswim4, Maml1, Arf2, Zfhx3, Bach2, Mical2, Zfp503, Tmem229b, Tasor, Prkar2a, Clcn6, Timm17a, Ubxn6,
Bet1l, Rnf150, Agtr1a, Uqcc1, Inpp1, Wdfy2, Arhgef10l, Tmem60, Zfp507, Arhgap20, Dcaf15, Atp6v1c1, Btbd6, Slfn5, Sgk2, Ticam1, Dpagt1, Yeats2, Dennd5b, Rbpj, Fam193a, Zfp827, Parm1, Ell, Ndrg2,
Vti1b, Ppp4r2, Lcorl, Des, Slc37a4, D5Ertd579e, Taf4, Ptcd3, Rgp1, Trappc2b, Smg1, Zfp568, Mtf2, Mocs1, Rbl1, Cdhr5, Lnx2, Rnf180, Nfib, Klf4, Bcl2l11, Aebp2, Rnf141, Rtp3, Srr,
Slc3a1, Nemp1, Birc2, Abr, Tmem38a, Abcf3, Kash5, Tmem101, Igbp1, Nufip1, Nek6, Nav2, Bub3, 0610030E20Rik, Mup6, Jak2, Dnajc1, Angel1, Fbxo10, Tuba4a, Tjp1, Lama2, Tlk2, Rarres1, Miip,
Rbmx2, Cask, Lrpap1, Peg3, Pgm1, Pik3ca, Jade1, Naa40, Chchd2l2, Hs3st3b1, Rufy3, Bscl2, Denr, Nebl, Tbc1d23, Taok2, Tpcn1, Ccnj, Cox20, Kcnb1, Urah, Fhip2a, Poglut2, Hacl1, Gck,
Abhd13, Man1a, Fam20a, Ktn1, Brms1, Ndufb7, Cyp2f2, Rnf167, Tecpr1, Btbd10, Nup37, Myo1e, Aif1l, Tsku, Mylk, Lifr, Nup50, Shtn1, Ptprf, Fat1, Samtor, Stk40, Nectin3, Pbk, Gripap1,
H2-T23, Cbr2, Ptpn2, Setd4, Lrrc14b, Dennd11, Ammecr1, Tpp2, Klf9, Erf, Rbm47, Glis2, Zfp467, Sh2b1, Hint2, Cacna1c, Tmem38b, Evi5l, C030006K11Rik, Bnip1, Sorcs2, Exd2, Dock5, Cd302, Ids,
Ccl9, Usf3, Mfhas1, Surf6, Ccn1, Slc9a9, LTO1, Nsun4, Phf12, Nppa, Cemip2, Fez2, Zfp655, Gm45799, Lrrc40, Fxyd1, Fli1, 2610008E11Rik, Fmn1, Stard5, Pip4k2b, Rpia, Spats2l, Angptl8, Dad1,
Tmem201, Pex2, Cmtm4, Gjc1, Ubc, Mrpl44, Phc3, Ptk2b, Nptxr, Kyat1, Prlr, Kdm6b, Tmtc1, Pi15, Myom2, Gpr27, Npr2, Sec14l4, Numb, Tbl2, Qprt, Stard3, Resf1, Cxadr, Mtmr1,
Notch3, Armc8, Tnni2, Plpp3, Zdhhc17, Rgs16, Urad, Cfl2, Ranbp10, Bod1l, Sqor, Vps25, Mtres1, Klf10, Bckdha, Zfp800, Smad1, Nbeal1, Arfrp1, Ube2n, Tmem260, Inhca, Gab1, Casz1, Lin7c,
Hpx, Rbbp5, Tmem47, Hectd3, Gnaz, Otub2, Josd2, Cd55, Camk2g, Mib2, Selenoo, Wdr89, Cecr2, Trdn, Nuak1, Il10ra, Cd28, Maip1, Arap2, Ralgapb, Pak2, Runx1, Pigm, Zfp512, Atp1a2,
Zdhhc3, Srl, Lpl, Spata20, Adss1, Slc38a9, Tmem106a, Atad1, Sardh, Acad12, Angptl4, Tcp11l2, Sac3d1, Mdfi, Dock2, Als2cl, F12, Lrch4, Vps37c, Iws1, Ehhadh, Itga8, Anxa11, Acot8, Cited4,
Rpe, Paqr3, Sowahc, Zfp142, Zbtb5, Gphn, Gcat, Polr1e, Pds5a, Adra2b, Taf2, Atxn2, Fgf2, Lpp, Ankrd44, Gdpgp1, Pcnx1, Abl2, Etfb, Prkce, Metap1d, Erich1, Cyp4a12a, Il12a, Hoxc11,
Setbp1, Sec24b, Farp2, Ppp1r9b, Cd3g, Sirpa, Corin, Hspa13, Tgoln1, Fbrs, Heatr1, Abtb1, Ppm1a, Zfp866, Zmym4, Gm49027, Atp6v0a1, Adk, Ppara, Tmf1, Ift54, Hira, Tab3, Dcun1d3, E4f1,
Cep120, Rimkla, Phkg1, Hgd, Cds1, Zfp809, Dcun1d4, Rin3, Armc1, Cyria, Sack1h, Brpf3, Ube2e2, Vezt, 1110002E22Rik, Pcnt, Shroom1, Etv6, Baz2a, Zfp532, Ubr4, Zdhhc7, Ss18l2, Psme4, Uap1,
Zkscan8, Phf24, Sptb, Ifitm6, Phf20, Tomm20, Ppp2r1b, Rsc1a1, Tst, Pcdhgb5, Ccnt2, Cacna1s, Mars1, Aco1, Lnpk, Fos, Ndor1, Akirin2, Dna2, Zfpm2, Gpatch1, Slc22a1, Syt3, Nrde2, Tbc1d4,
Hhipl1, Mief1, Ube2d3, Sntb2, Cldn4, Atg2a, Enho, Thnsl2, Aar2, Parvb, Tbc1d5, Inpp4a, Wnt9a, Nemf, Nol11, Dhx29, Slc39a14, Mup4, Tmem167, Dcun1d2, Rrp8, Actn3, Dtx2, Map3k1, Clk3,
Zfp738, Csrp3, Foxq1, Plekha8, Rbm4, Ace, Ncoa1, Asf1b, Ddx19b, Rab8a, Atp11b, Stk10, Gm21969, Acsl6, Apoe, Adgrg1, Ugt2b36, Ankrd2, Cep68, Kbtbd7, Gpr137b, Dnajc5, Cyrib, Ciz1, Cd84,
Zcchc9, Plcb4, Ap5b1, Slc1a1, Mbd6, F13a1, Raver2, Hal, Dolpp1, Zfp597, Ap1g1, Ero1a, Slk, Stra6l, Med31, Scly, Numbl, Iars2, Zfp715, Ints1, Pde3b, Arap1, Fut8, Sft2d3, Rad51c,
Kat6b, Prkag3, Tapt1, Txlng, Smpdl3a, Sap30, Clcf1, Echdc2, Irf2, Selplg, Cyfip1, Tet1, Trappc9, Atp5pb, Ssh1, Osgin2, H2ac15, Tle4, Sel1l, Rnf19a, Gsta3, Zfp418, Prrc2c, Ikzf2, 2310061I04Rik,
Myoz2, Zfp148, Slc37a2, Tmem198b, Jun, Ppm1f, Morc3, Asb13, Angel2, Parl, Slc25a23, Mrpl46, Mtg1, Tmcc1, Abcc5, Slc35g1, mt-Co3, Phtf2, Mnt, Tspan15, Nr6a1, Galnt2, Ppil4, Wdr18, Ankrd27,
Scamp1, Atad2b, Map3k5, Sash1, Gas2l1, Rbm12, Taok3, Chmp1b, Rb1, Pomgnt2, Atp2a1, Gpatch8, Trpc1, Parg, Smpd3, Enpep, Gan, Mrps9, Alg2, P4ha2, Ccdc71, Mat1a, Pank1, Ibtk, Bdnf,
Golga1, Fbxo3, Pla2g12a, Sod3, Fastkd1, Igf1, Slc8b1, Serpinb6b, R3hcc1, Ppox, Fnip1, Mboat7, Maco1, Zfp36, Klf11, Myo1f, Fastkd2, Alyref2, Xpr1, Cnp, Trip11, Nectin2, Zfp384, Rilpl2, Vkorc1l1,
Tango6, Wdr7, Ptpn4, Eif2ak3, Eepd1, Setd1a, Emc6, Mttp, Crybg1, Creb5, Cep350, Slc15a3, Slc17a5, Tatdn2, Snip1, Mcm10, Cav2, Sirt6, Sbf2, Stradb, Rab17, Trip10, Nbas, Arl4c, Rars2,
2310057M21Rik, Tent2, Creb3l3, Btf3l4b, Lonrf1, Bbip1, Prox1, Ehbp1l1, B4galt7, Dusp1, Gm2a, Pkp2, Kcnk13, Marchf7, Fbrsl1, Zfp760, Lrig2, Stx16, Ufm1, Rnf13, Aldh16a1, Antxr1, Emc1, Fryl, Pnpo,
Dop1b, Sgpp1, Zfp281, Hsdl2, Pias1, Trim26, Ago1, Mrpl57, Abca1, Tnks, Phf1, Zbtb11, Sugt1, Crat, Nol3, Tmem115, Ptprg, Clasp1, Pals1, Camkk2, Smg9, Cnot4, Zfp120, Bcl2, Dtna,
Mmp15, Anapc7, Pcdh7, Helb, Mical3, Gpr161, Mcam, F7, Prodh, Myl4, Hnf4a, Trim33, Mknk1, Hsf2, Smim7, Gpd2, Rab39a, Rbm18, Rgs3, Ubl4a, Chst13, Pcif1, Pomk, Dicer1, Bicd1,
Whrn, Sorbs1, Mymk, Dipk2a, Kmt2b, Cyp4a12b, Ppp1r15b, Abi2, Sox18, Zfp703, Tusc3, Dusp11, Rab8b, Jrk, Riok1, C1galt1, Tnfaip3, Lbr, Irf5, Cpt2, Tmbim1, Hk3, Ncdn, Faap24, Brcc3,
Gabpb2, Cnnm4, Sema3e, Sys1, Gpam, Hcls1, Tead1, Sh3rf3, Filip1, Tasor2, Smim12, Tfr2, Kmt5b, Ppme1, Il15ra, Birc6, 1810030O07Rik, Phip, Peak1, Ubtd1, Ccser2, Habp2, Bhmt2, Gk, Cpt1b,
Dok7, Tgm2, Hspa4l, H2-T24, Ccr5, Prr11, Itgb4, Ahcy, Apaf1, Gnpnat1, Fcgr2b, Mta3, Mcmbp, Tstd3, Stxbp4, Gm5141, Slc1a4, Fhip1a, F11r, Twf2, Itga3, Rab26, Acss2, Myo6, Slc47a1,
Gramd2b, Kidins220, Stk11ip, Ap3m1, Prkab2, Gprc5b, Limch1, Shprh, Thumpd1, Mysm1, Pdpr, Rce1, Vps39, Etnk2, Dusp3, Smad9, Frat2, Dffa, Hycc1, Plcb1, Pdzk1, Naa80, Itga7, Insig2, Plpp5,
Creb1, Il7r, Gpld1, Ccbe1, Cd68, Orai1, Rb1cc1, Kctd15, Hoxc10, Ppp1r3a, Gcc2, Agpat5, Dip2a, Pprc1, Pcdh1, Glo1, Prelp, Cd80, Pom121, Chst12, Ch25h, Mlycd, Sema6d, Vti1a, Nudt7,
Calcrl, Tcf7l2, Ppp1r9a, Baz2b, Gli3, Npepl1, Pogk, Zfp955b, Gcnt1, Il17ra, Syt12, Limk1, Coro2a, Rab3a, Vgll3, Taf1, Lss, Hagh, Synj2, Cox18, Cdkl5, Ppp2r2a, Ppp1r10, Katnal1, Prg4,
Lama5, Il21r, Acta1, Med17, Klkb1, Prpf40a, Osmr, Iftap, Cog1, Ints2, Vps51, Suclg1, Hk2, Fmnl2, Usp6nl, Pm20d1, Ppt2, Rictor, Mcc, Cad, Cenpf, Acad8, Pigz, Gfra1, Ccdc134,
Dhx8, Agap1, Rit1, Abcd1, Dedd, Clpx, Rnf128, Abcb6, Pank3, Dynap, Kif21b, Abcc2, Cep170b, Tspan5, Cpn1, Dsg2, Opn3, Heatr3, Coro2b, Marchf5, Kbtbd12, Ptchd1, Castor2, Ccl4, Pld4,
Ccdc97, Ints7, Slc38a6, Mef2d, Syncrip, Alas1, Plcg2, Rsbn1, Tlr2, Ncs1, Lats1, Ext1, Pik3cb, Mrps10, Nab1, Irs1, Rundc1, Cd14, Mgat4a, Tbc1d22a, Tiparp, Zfp217, Akap11, Ddt, Fer,
Uggt1, Npnt, Gtf3c1, Zfp930, Tgfb1i1, Rap1a, Pax7, Rnf216, Kmt2a, Epc2, Sox6, Atp6v1h, Ahdc1, Prps1l3, Zbtb33, Usf2, Nubp2, Tm2d2, Ptpn1, Eif5b, Lpar4, Sik1, Vps37a, Ctdp1, Diaph1,
Pcdhga5, Adarb1, Ugt2b34, Pwwp2a, Gna13, Tor1b, Gimap9, Ptprj, Jagn1, Casp6, Btg1, Rmdn2, Nrn1, Nmt2, Zfp113, Prmt2ip, Fam234b, Pou2f1, Tlk1, Fam171a1, Taf13, Tmem120b, Psmd5, Zmiz1, Armcx5,
Inafm1, Pcdhga2, Enah, Creg1, Rnf145, Kcmf1, Trim25, Camsap1, Phf6, Slc9a1, Mbtd1, Krit1, Mapk8ip3, Nufip2, Endod1, Myrf, Afdn, Mrpl1, Dhrs7b, Cpeb2, Rcan3, Zkscan7, Klhl34, Yes1, Gpr137,
Gpr21, Ube2d2a, Epb41, Epg5, Med7, Mgam, Dtl, Appl2, Gne, Apc, Eml6, Atg13, Klhdc8a, Trim23, Cacnb2, Tbc1d13, Naa35, Taok1, Galc, Ptpn9, Rmnd5b, Kat6a, Tada2a, St3gal1, Klhl24,
Itih3, Myo5a, Sms, Pi4k2a, Gfod1, Dnaja3, Tigd2, Palmd, Srprb, Zfp654, Cideb, Cyp2j5, Pigu, Zbtb18, Khk, Pus3, Abat, Crip2, Dync1li1, Hgs, Phf21a, Septin11, Crebzf, Trim32, Htra2,
Atp8a1, Top2b, Zfyve27, Parp14, Plxnc1, Bicra, Ankib1, Fah, Fat4, Ahctf1, C4b, Pgm2, Slc2a12, Pank4, Apoa4, Pbx2, E2f5, Slc35e4, St6gal1, Mkrn1, Hexim1, Ninl, Elf4, Ago4, Zfp292,
Hsd17b13, Golph3l, Dis3l, Bbs2, Patl1, Stim2, Ambra1, Slc39a3, Smpd1, Selenop, Rest, Saa4, Emsy, Dgka, Rdh10, Slc16a6, Ankrd49, Ogfod1, Zfp607a, Tmem144, Ttc14, Ddx31, Wdr41, Zfp110, Ahsg,
Ca2, Klhl30, G6pc1, Dus1l, Mboat1, Sfmbt1, Lmod3, Zfand6, Bfar, Shld2, Wwox, Acadm, Eif2s3y, Pdcd4, Hes1, Zfp322a, Sdhaf4, Chd2, Zfp410, Trp53bp2, Ahnak2, Rcan1, Ralgapa2, Mfsd6, Slc25a10,
Slc35a2, Il4ra, Abhd17b, Esf1, Me3, Kantr, Zdhhc13, Cep290, Dock9, Septin7, Acot12, Cog5, Trmt1, Ankmy2, Ppid, Arhgap35, Acvr1b, Ergic2, Irag1, Vav3, Tmed8, Ift81, Prr14l, Mon2, Trim65,
Cabin1, Slc29a2, Hacd2, Nprl3, Slc16a3, Reln, Ctxnd1, Akap10, Ro60, Tent5a, Gpr180, Cdc27, Cdc40, Dpy19l3, Inpp5e, Med12, Kdm5a, Stat5b, Maob, Tmem245, Llgl2, Nup133, Pfkp, Nudcd1, Fbxw4,
Tnnt2, Foxo3, Smim3, Lrch3, Ark2c, Abraxas1, Ddhd2, Srp54c, Mup8, Rassf1, Cog2, Letm1, Sowahb, Cdc14b, Rell1, Pip4k2a, Tmem88, Bicc1, Dgkd, Eml5, Usp31, Ep400, Pisd, Rock2, Spdl1,
Cln3, Lig3, Dab2ip, Eaf1, Abhd6, Strip1, Kyat3, Zfp623, Cyb5d2, Gm45062, Aox3, Adck1, Kcng2, Cdh15, Ypel2, Tnfrsf23, Arhgap30, Nudt5, Spg11, Cebpb, Haao, Bcar3, Slc35h1, Sec14l2, Lcat,
Gpaa1, Rasa1, Ntn4, Tox4, Dmxl2, Lpgat1, Pag1, Bahcc1, Fitm2, N4bp1, Pigc, Fhl1, Cd59a, Serpinc1, Egln3, 2310022A10Rik, Kdm6a, Znrf2, Cnot6l, Ostf1, Oxr1, Dctn5, Arhgap15, Supt20, Ppp4r3a,
Lrtm1, Kdsr, Ddx3y, Pip4p1, Ero1b, Gpnmb, Hoxc8, Pah, Cox10, Ndst3, Zfp397, Per1, Pdp2, Zfp266, Klhl8, Mettl3, Chuk, Yju2b, Mrpl4, Zbtb7b, Slc38a12, Pgs1, Aktip, Hpd, Fam193b,
Sesn1, Bbx, Sh2b3, Oit3, Kbtbd2, Hook2, Ikbkg, Rbm5, Serpind1, Adgrl1, Amdhd1, St3gal4, Arid3a, Nek2, Ints6l, Tia1, Ivd, Pcdhga8, Podxl, Rbm15b, Usp45, Psmd10, Vps36, Bdp1, Cttnbp2nl,
Gpr141, Ankrd40, Clec16a, Pcsk6, Ric1, Arb2a, Smc5, Pogz, Lmbrd1, Asf1a, Akt3, Enox1, Celf1, Med26, Abraxas2, Dnajc16, Sugct, Ptprb, Tbl1xr1, Dis3, Parp2, Atpsckmt, Fam76b, Pot1a, Faim,
Trabd2b, Dync2h1, Rsad2, Gm20431, Dr1, Slc30a9, Smco4, Samm50, Marf1, Sp4, Cldn3, Cyp1b1, Rhbdd1, Dcaf1, Commd1, Bri3bp, Lrrc8d, Wdr47, Ptbp2, Nkiras1, Mfap3l, Ifngr2, Hps1, Rnls, Irx3,
Plxnb1, Adh1, Gm10521, Mlxipl, Gfm2, Pla2g15, Tfcp2, Esrrg, Mphosph6, Ago2, Dapk2, Pcdhgc4, Dusp6, Slc38a3, Pex16, Gm20604, Ctr9, Dlg5, Mad2l2, Ugt1a1, Bivm, Ccdc32, Btd, Mettl4, Asb3,
Atrn, Sirt3, Maml3, Lhfpl2, Ppwd1, Optn, Ptar1, Proc, Pdhx, Luc7l, Klhl31, Dmwd, Skida1, Mvp, Dagla, Dyrk1a, Nrap, Ift38, Pnkp, Zfp622, Pim3, Prelid2, Ctss, Ttll12, Slc43a2,
Ankra2, Acacb, Rps6ka3, Mrps35, Dyrk2, Atf3, Xpo5, Ube2q2, Parn, Flcn, Fgl2, Pecr, Stil, Akr1b10, Papolg, Csgalnact2, Arhgef7, Pptc7, B4galt3, Abca7, Fbxl22, Gem, Slc22a7, Prmt6, Elmod3,
Ephb1, Cdr2l, Rapgef2, Crybg3, Polm, Med16, Pcyt1a, Gstm7, Mreg, Gckr, Slc4a3, Tnfrsf22, Zmym2, Pglyrp2, Siae, Cped1, Cyp4a10, N4bp2l2, Evi5, Plek, Camk2n1, Mdn1, Pdlim4, H1f1, Arid4b,
Relch, Dusp4, Ugt1a7c, Ints8, Fbxw7, Bicd2, Usp30, Ubr3, Borcs6, Hnrnpll, Zdhhc2, Nlrc5, Nfia, Mxd1, Slc9d1, Sesn2, Als2, Pdk4, Mast4, Mavs, Gamt, Dlg1, Rfwd3, Myadml2, Dhx33,
Zfp882, Aamdc, Reck, Acp2, Bdh1, Adpgk, Tmem128, Sox5, Coasy, Rev3l, Apoa5, Fbh1, Hecw2, Mphosph8, Xndc1, Fam131a, Metrnl, Clic5, Rala, Slc10a2, Serpinf2, Pdcd7, Dhx36, Naif1, Gcnt2,
Gtf3c2, Ddx46, Aldh6a1, Usp37, Slc22a23, Nalf2, Fmnl1, H1f5, Zbtb41, Zyg11b, Nmd3, Mettl1, Swt1, Alb, Dll4, Trps1, H6pd, Glce, Tmem127, Ccne2, Ets1, Serpina6, Gpr174, Cyp26b1, Phlpp1,
Anxa8, Osbpl5, Acp5, Zfp598, C2cd2, Gnaq, Mrpl13, Pakap, Cdk18, Exosc1, Atg9a, Inpp5b, Uba6, Slc67a1, Gprasp3, Rgs12, Rab33b, Rbms3, Rdh5, Syk, Aldh1a1, Terf2ip, Pgap1, Sephs2, Pomp,
Scai, Ak9, Ccdc146, Ipo11, Lrba, Tnfrsf1b, Tceanc2, Fem1a, Slc6a13, Akr1c19, Mgat4b, Cyfip2, Rnf144b, Kif16b, Brip1, Bysl, Bcas2, Nfrkb, Klc1, Abcc1, Trappc4, Zhx2, Irf2bpl, Ces1f, Wdr26,
Atp8b4, Crebl2, Ripor2, Elk4, Itpr3, Rnpepl1, Fundc1, Nol8, Col6a6, Arid5b, Tmem161a, Ngly1, Pmpcb, Pithd1, Chd6, Zbtb38, Pcnx3, Mgat3, Pigr, Zfp652, Meis2, Jkamp, Rab32, Xpo7, Tle3
